Gene list: pax8
Organism: Homo sapiens
Source: Harmonizome dataset GeneRIF Biological Term Annotations
Set type: biological term
Association: gene-biological term associations from literature-supported statements describing functions of genes
Measurement: association by literature curation
paired box 8. This gene encodes a member of the paired box (PAX) family of transcription factors. Members of this gene family typically encode proteins that contain a paired box domain, an octapeptide, and a paired-type homeodomain. This nuclear protein is involved in thyroid follicular cell development and expression of thyroid-specific genes. Mutations in this gene have been associated with thyroid dysgenesis, thyroid follicular carcinomas and atypical follicular thyroid adenomas. Alternatively spliced transcript variants encoding different isoforms have been described. [provided by RefSeq, Mar 2010] (NCBI Entrez Gene Database, 7849)

Genes (31):
- DIO2 (iodothyronine deiodinase 2)
- PAX5 (paired box 5)
- NKX2-5 (NK2 homeobox 5)
- NAPSA (napsin A aspartic peptidase)
- WNT4 (Wnt family member 4)
- TTF1 (transcription termination factor 1)
- INHA (inhibin subunit alpha)
- MET (MET proto-oncogene, receptor tyrosine kinase)
- PAX2 (paired box 2)
- NPSA (novel prostate-specific antigen)
- TERC (telomerase RNA component)
- E2F1 (E2F transcription factor 1)
- PTEN (phosphatase and tensin homolog)
- TERT (telomerase reverse transcriptase)
- MST1R (macrophage stimulating 1 receptor)
- WT1 (WT1 transcription factor)
- NKX2-1 (NK2 homeobox 1)
- TSHR (thyroid stimulating hormone receptor)
- ISL1 (ISL LIM homeobox 1)
- SLC5A5 (solute carrier family 5 member 5)
- PAX8 (paired box 8)
- HAVCR1 (hepatitis A virus cellular receptor 1)
- RB1 (RB transcriptional corepressor 1)
- APEX1 (apurinic/apyrimidinic endodeoxyribonuclease 1)
- PPARG (peroxisome proliferator activated receptor gamma)
- CLDN4 (claudin 4)
- TP63 (tumor protein p63)
- HHEX (hematopoietically expressed homeobox)
- STK17B (serine/threonine kinase 17b)
- EP300 (EP300 lysine acetyltransferase)
- EZH2 (enhancer of zeste 2 polycomb repressive complex 2 subunit)
